Organism: Homo sapiens
Source: Harmonizome dataset GeneRIF Biological Term Annotations
Set type: biological term
Association: gene-biological term associations from literature-supported statements describing functions of genes
Measurement: association by literature curation

Genes (630):
ABCB1, ABCC1, ABCC2, ABCC8, ABCG2, ABL1, ACAN, ACAT1, ACE, ACTA2, ADAM29, ADIPOQ, ADRA1A, ADRB2, AFP, AGO1, AGO2, AGT, AHR, AKT1, ALB, ALCAM, ALK, ALOX12, ALOX15,
ALOX5, ALOX5AP, AMH, ANKK1, ANOS1, ANXA1, APAF1, APC, APOA1, APOA5, APOB, APOC3, APOE, APP, AR, ARAF, AREG, ARID1A, ASNS, ATG12, ATG5, ATM, ATP7B, AURKA, AVP,
B2M, B3GAT1, BAD, BAG1, BAK1, BAP1, BAX, BCL2, BCL2L1, BCL2L11, BCL6, BCR, BDNF, BECN1, BID, BIRC5, BLMH, BPIFA1, BRAF, BRCA1, BRCA2, C4A, C4B, C4BPA, CA9,
CADM1, CALCA, CALR, CASP3, CASP7, CASP8, CAV1, CCL11, CCL17, CCL2, CCL5, CCND1, CCNE1, CCNE2, CCR2, CCR5, CD163, CD19, CD24, CD34, CD4, CD40, CD44, CD46, CD55,
CD59, CD70, CD9, CD99, CDA, CDC25C, CDH13, CDH5, CDK1, CDK4, CDKN1A, CDKN1B, CDKN2A, CDO1, CEACAM1, CHFR, CHGA, CHI3L1, CHIT1, CHMP5, CHUK, CKS1B, CLCN3, CLIC1, CLU,
CNR1, COIL, COL18A1, COL1A1, COL2A1, COMT, CPB2, CREBBP, CRHR2, CRLF2, CRP, CRYAB, CSF1, CSF1R, CSF3, CTNNB1, CTSB, CTSL, CXCL10, CXCL12, CXCL8, CXCR3, CXCR4, CYBA, CYP19A1,
CYP1A1, CYP1A2, CYP2B6, CYP2C19, CYP2C9, CYP2D6, CYP3A4, CYP3A5, DAPK1, DBH, DBI, DCK, DCN, DDB1, DEFB4A, DKK1, DMD, DNMT3A, DNMT3B, DPYD, DRD2, DRD3, E2F1, E2F4, EDN1,
EDNRB, EFNA2, EGF, EGFL7, EGFR, EGR1, EIF5A, EIF5A2, ELANE, ENG, ENO2, EPAS1, EPHA2, EPHB4, EPO, ERBB2, ERBB3, ERCC1, ERCC2, ERCC5, ERG, ESM1, ESR1, ESR2, ETS1,
EZH2, F10, F13A1, F3, F7, F8, FABP3, FAM3C, FAS, FBN1, FCGR2A, FCGR3A, FGF1, FGF2, FGFR2, FKBP5, FLG, FLT1, FLT3, FN1, FOS, FOSB, FOXO1, FOXP1, FOXP3,
FTH1, FTO, FXN, GALNT14, GANAB, GATA1, GBA1, GDF15, GGH, GH1, GHR, GHRL, GLCCI1, GMFB, GNAS, GOLPH3, GPX1, GREB1, GRK2, GRK5, GRM3, GRP, GSK3B, GSTA1, GSTA4,
GSTM1, GSTP1, GSTT1, H2AX, HAMP, HAS2, HBA1, HBG1, HCP5, HDAC1, HDAC3, HDAC9, HFE, HGF, HIF1A, HK2, HLA-DPB1, HLA-DQB1, HLA-DRB1, HLA-G, HMBS, HMGB1, HSD11B1, HSF1, HSPA5,
HSPB1, HSPB2, HSPG2, HTR1A, HTR2A, HTR2C, HTR3B, HTRA2, ICAM1, ID1, ID3, IDH1, IFNA1, IFNB1, IFNG, IFNL3, IFNL4, IGF1, IGF1R, IGFBP2, IGFBP3, IGFBP7, IGH, IL10, IL13,
IL13RA2, IL17A, IL18, IL1B, IL25, IL2RA, IL4, IL5, IL6, IL6R, IL7R, INSL3, IRF4, ITGAV, ITGB1, ITPA, JAK2, KCNJ11, KDR, KLK3, KMT2A, KPNA2, KRAS, KRT13, L2HGDH,
LCN2, LDHA, LDLR, LEPR, LGALS13, LGALS3, LGMN, LGR5, LMAN1, LMO2, LPA, LPL, LRIG1, LTA, LTA4H, LTC4S, LTF, LYZ, MAGEC2, MAP1LC3A, MAP2K4, MAP2K7, MAPK1, MAPK14, MAPK3,
MAPK7, MAPK8, MAPK9, MAPKAPK2, MASP2, MAX, MBL2, MCAM, MCL1, MCM2, MCM6, MDC1, MDM2, MET, METAP2, MGMT, MGP, MIR103A1, MIR103A2, MIR10A, MIR126, MIR145, MIR148A, MIR216B, MIR29A,
MIR30B, MIR367, MITF, MKI67, MLH1, MLLT10, MME, MMP12, MMP14, MMP2, MMP3, MMP7, MMP9, MNT, MPO, MRE11, MSH2, MSH6, MT1A, MTHFD1, MTHFR, MTOR, MUC1, MUC16, MUC7,
MVP, MX1, MYC, MYCN, NAAA, NANOG, NAT2, NBN, NCAM1, NCOA3, NEDD1, NEDD4L, NFE2L2, NFKB1, NFKBIA, NME1, NOD2, NOS3, NPAT, NPEPPS, NPM1, NPPB, NR1I2, NR3C1, NT5E,
OAT, OGG1, PAX2, PAX5, PBX1, PCNA, PDCD2, PDCD2L, PDE8B, PDLIM5, PER3, PF4, PFN1, PGR, PGRMC1, PGRMC2, PICALM, PIK3CA, PIK3CB, PIK3CD, PIK3R1, PIN1, PLA2G6, PLA2G7, PLAUR,
PLK1, PLK2, PML, PNN, POLR1G, POMC, PON1, POR, PPARA, PPARG, PPP2CA, PRAME, PRF1, PRKAR1A, PRKCA, PRKDC, PRL, PROC, PROCR, PROM1, PTEN, PTGS1, PTGS2, PTH, PTK2,
PTK7, PTP4A3, PTPA, PTPN6, PTX3, RABGEF1, RAC1, RAD23B, RAD51, RAET1L, RAF1, RARA, RASSF1, RB1, RBX1, REG1A, REG4, RELA, RET, RGS4, RGS7, RIPK1, RPS6KB1, RRM1, RSF1,
RSPO1, RUNX1, RWDD3, RXRG, S100A2, S100B, SAA1, SCGB1A1, SCN1A, SELE, SELENOP, SELP, SERPINA1, SERPINB3, SERPINE1, SERPINF2, SFTPD, SH2D1A, SHC3, SHH, SIRT3, SKI, SKP2, SLC19A2, SLC1A2,
SLC1A5, SLC22A1, SLC22A2, SLC22A4, SLC22A5, SLC25A20, SLC28A3, SLC29A1, SLC29A3, SLC30A1, SLC39A1, SLC4A4, SLC6A4, SLCO1B1, SLCO1B3, SLCO2A1, SLCO2B1, SMPD1, SNAI2, SNAP25, SOCS1, SOCS3, SOD1, SOD2, SOST,
SOX2, SP1, SPINK7, SPINT2, SPP1, SRC, SREBF1, SRSF6, SSTR2, SSTR4, SSTR5, STAT3, STAT5A, STIM1, STK11, STUB1, SULT1A1, TBP, TBX21, TCF3, TCF7L2, TECTA, TERC, TERT, TFF3,
TGFB1, TGFB2, TGFBI, TGFBR2, TGM2, THBD, THBS1, THEMIS, TK1, TKTL1, TLR4, TLR5, TLX3, TMED5, TMPRSS2, TMPRSS3, TNF, TNFRSF11B, TNFRSF1A, TNFRSF1B, TNFRSF8, TNFSF10, TNFSF14, TOP1, TOP2A,
TP53, TP63, TPMT, TRAF2, TRAF5, TRAF6, TYMP, TYMS, UBD, UGT1A1, UGT1A7, UGT1A9, UIMC1, VCAM1, VDR, VEGFA, VHL, VKORC1, VWF, WNT5B, WT1, XAF1, XBP1, XDH, XPA,
XPC, XRCC1, XRCC3, YAP1, YBX1

Gene set: treated
